Organism: Saccharomyces cerevisiae S288C
Source: Gene Ontology annotations
Aspect: biological process
Evidence codes: IBA biological aspect of ancestor; IC inferred by curator; IEA electronic annotation; IGI genetic interaction; IMP mutant phenotype; NAS non-traceable author statement; TAS traceable author statement

Genes annotated directly (29):
- VMA3 (H(+)-transporting V0 sector ATPase subunit c): involved in, NAS PMID:11948198; IMP PMID:2145283; IC PMID:27776355; IC PMID:29526695
- VMA7 (H(+)-transporting V1 sector ATPase subunit F): involved in, TAS PMID:10224039; NAS PMID:11948198; IC PMID:25971514; TAS PMID:9442887
- SKP1 (SCF ubiquitin ligase subunit SKP1): involved in, IGI with RAV2 PMID:11283612; IGI with RAV1 PMID:11283612; IMP PMID:11283612
- VMA4 (H(+)-transporting V1 sector ATPase subunit E): involved in, TAS PMID:10224039; NAS PMID:11948198; IC PMID:25971514; TAS PMID:9442887
- VMA11 (H(+)-transporting V0 sector ATPase subunit c'): involved in, TAS PMID:10224039; NAS PMID:11948198; IC PMID:27776355; IC PMID:29526695; 1 more
- VMA16 (H(+)-transporting V0 sector ATPase subunit c''): involved in, NAS PMID:11948198; IC PMID:27776355; IC PMID:29526695; IMP PMID:9030535
- VMA10 (H(+)-transporting V1 sector ATPase subunit G): involved in, TAS PMID:10224039; NAS PMID:11948198; IC PMID:25971514; TAS PMID:9442887
- MEH1 (Meh1p): involved in, IMP PMID:15885099
- YPR170W-B (uncharacterized protein): involved in, NAS PMID:11948198; IC PMID:27776355; IC PMID:29526695
- VMA1 (H(+)-transporting V1 sector ATPase subunit A): involved in, NAS PMID:11948198; IMP PMID:18048916; IC PMID:25971514; IMP PMID:29519938; 1 more
- VMA5 (H(+)-transporting V1 sector ATPase subunit C): involved in, TAS PMID:10224039; NAS PMID:11948198; IC PMID:25971514; TAS PMID:9442887
- VPS3 (CORVET complex subunit VPS3): involved in, IMP PMID:2202738
- NHX1 (bifunctional K:H/Na:H antiporter NHX1): involved in, IMP PMID:10589731; IBA
- RAV2 (Rav2p): involved in, IGI with RAV1 PMID:11283612; IMP PMID:11283612; IGI with RAV1 PMID:11844802; IMP PMID:11844802
- VMA9 (H(+)-transporting V0 sector ATPase subunit e): involved in, NAS PMID:11948198; IMP PMID:14970230; IC PMID:27776355; IC PMID:29526695
- VPH1 (H(+)-transporting V0 sector ATPase subunit a): involved in, NAS PMID:11948198; IMP PMID:1385813; IC PMID:27776355; IC PMID:29526695; 1 more
- VMA2 (H(+)-transporting V1 sector ATPase subunit B): involved in, NAS PMID:11948198; IMP PMID:18048916; IMP PMID:2141385; IC PMID:25971514; 2 more
- VMA6 (H(+)-transporting V0 sector ATPase subunit d): involved in, NAS PMID:11948198; IC PMID:27776355; IC PMID:29526695; IBA
- VMA8 (H(+)-transporting V1 sector ATPase subunit D): involved in, NAS PMID:11948198; IC PMID:25971514; IMP PMID:29519938; IBA; 1 more
- VMA22 (Vma22p): involved in, IMP PMID:1628805; IBA
- VPS45 (Vps45p): involved in, IMP PMID:7628704
- STV1 (H(+)-transporting V0 sector ATPase subunit a): involved in, IGI with VPH1 PMID:11278748; IMP PMID:11278748; IGI with VPH1 PMID:7514599; IBA
- RRG1 (Rrg1p): involved in, IMP PMID:16168084
- DBF2 (serine/threonine-protein kinase DBF2): involved in, IMP PMID:18048916
- PFK2 (6-phosphofructokinase subunit beta): involved in, IMP PMID:24860096
- VMA13 (H(+)-transporting V1 sector ATPase subunit H): involved in, NAS PMID:11948198; IMP PMID:18708638; IC PMID:25971514; IBA
- VPH2 (Vph2p): involved in, IMP PMID:1628805
- RAV1 (Rav1p): involved in, IGI with RAV2 PMID:11283612; IMP PMID:11283612; IGI with RAV2 PMID:11844802; IMP PMID:11844802
- VOA1 (Voa1p): involved in, NAS PMID:11948198; IC PMID:29526695

Complexes and other annotated entities (1):
- Vacuolar proton translocating ATPase complex, vacuole variant: involved in, NAS PMID:11948198

GO term: vacuolar acidification
Any process that reduces the pH of the vacuole, corresponding to an increase in hydrogen ion concentration.
Identifier: GO:0007035
Parent terms: is a intracellular pH reduction
